initiator methionyl aminopeptidase activity
Danio rerio, ZFIN single-gene phenotypes, by affected structure or process

Catalysis of the release of N-terminal initiator methionine from peptides.

Identifier: GO:0004239
Parent terms: is a aminopeptidase activity
Aspect: molecular function

Genes whose perturbation gives this phenotype (1):
- metap2b (methionyl aminopeptidase 2b): (decreased occurrence) WT + MO1-metap2b ZDB-PUB-111011-5
